# absent manchette

Organism: Mus musculus
Source: Mouse Genome Informatics, Mammalian Phenotype annotations of single-gene genotypes

absence of the conic array of microtubules that invests the posterior nucleus of a spermatid and is believed to play a role in definitive posterior head-shaping events during spermiogenesis

Genes whose perturbation gives this phenotype (2):
- Pfn4 (profilin family, member 4): Pfn4<em1Hsc>/Pfn4<em1Hsc> PMID:35950913; Pfn4<em2Hsc>/Pfn4<em2Hsc> PMID:35950913
- Spag4 (sperm associated antigen 4): Spag4<tm1(KOMP)Mbp>/Spag4<tm1(KOMP)Mbp> PMID:26621829

Identifier: MP:0031388
Parent terms: is a abnormal manchette morphology
